Organism: Mus musculus
Source: miEAA, GO Annotations indirect mature

microRNAs (17):
mmu-miR-1187 mmu-miR-1198-5p mmu-miR-129-5p mmu-miR-297a-5p mmu-miR-297b-5p mmu-miR-297c-5p mmu-miR-298-5p mmu-miR-377-3p mmu-miR-466a-5p mmu-miR-466d-5p mmu-miR-466e-5p mmu-miR-466i-5p mmu-miR-466k mmu-miR-466l-5p mmu-miR-466p-5p mmu-miR-511-3p mmu-miR-675-3p

microRNA set: lithocholic acid binding (GO:1902121)
